# outer membrane

Organism: Candidozyma auris
Source: Gene Ontology annotations
Aspect: cellular component
Evidence codes: IEA electronic annotation

The external membrane of Gram-negative bacteria or certain organelles such as mitochondria and chloroplasts; freely permeable to most ions and metabolites.

Genes annotated directly: located in, IEA (5):
B9J08_001446, B9J08_002097, B9J08_002643, CJI97_001158, CJI97_002288

Further genes annotated to more specific terms (9):
- B9J08_004927
- B9J08_004989
- CJI97_000059
- CJI97_001057
- CJI97_001419
- CJI97_002112
- CJI97_003743
- CJI97_005011
- CJI97_005222

Identifier: GO:0019867
Parent terms: is a membrane
Child terms with annotated genes: cell outer membrane (1); organelle outer membrane (8)
